microRNA set: TMEM208
Species: Homo sapiens
Database: miEAA, NPInter mature

microRNAs (25):
hsa-miR-1234-3p hsa-miR-1538 hsa-miR-15b-5p hsa-miR-16-1-3p hsa-miR-185-3p hsa-miR-186-3p hsa-miR-18a-3p hsa-miR-18b-3p hsa-miR-195-3p hsa-miR-196b-3p hsa-miR-20b-3p hsa-miR-222-3p hsa-miR-3529-5p hsa-miR-361-3p hsa-miR-376c-3p hsa-miR-379-3p hsa-miR-424-5p hsa-miR-4306 hsa-miR-4458 hsa-miR-497-3p hsa-miR-503-3p hsa-miR-505-3p hsa-miR-550a-5p hsa-miR-661 hsa-miR-665
